# Thioesterase superfamily

Organism: Homo sapiens
Source: Harmonizome dataset InterPro Predicted Protein Domain Annotations
Set type: protein domain
Association: protein-protein domain associations by sequence similarity to domain signatures
Measurement: association by computational motif search

Genes (7):
- ACOT7 (acyl-CoA thioesterase 7)
- ACOT9 (acyl-CoA thioesterase 9)
- ACOT13 (acyl-CoA thioesterase 13)
- ACOT11 (acyl-CoA thioesterase 11)
- THEM5 (thioesterase superfamily member 5)
- THEM4 (thioesterase superfamily member 4)
- ACOT12 (acyl-CoA thioesterase 12)

Link: https://www.ebi.ac.uk/interpro/entry/IPR006683
